# Skeletal_muscle (part 1 of 5)

Organism: Homo sapiens
Source: Enrichr library Jensen TISSUES
Set type: genes or proteins expressed in a tissue or cell type
Resource: http://tissues.jensenlab.org/

Genes (15216):
SGO2, FOLR1, PCF11, PHF6, EPCAM, ASB16, PNMA1, TMEM81, PARP8, ISY1, LDLRAD2, ADGRG6, ATOSB, ZNF557, CD9, FYN, ARVCF, TAMALIN, EPC2, SOCS5, GPIHBP1, SSR4, ALDH2, AMMECR1, DOCK5,
CBLL2, ORAI2, FAF1, POU4F3, GPR179, AP3M1, SEC24B, TMA16, ISM1, CNN1, OSMR, FSTL1, HEXD, FAM222B, EZH1, ADAM32, GPR37, USP5, ATP1A4, SIKE1, CCDC88B, NAAA, RXFP1, NYAP2, LLPH,
MRPL41, CD320, GTF3C2, BRWD1, LOC101060440, TLE2, TFPI, POC1B, ZNF195, DOP1B, FAM131B, CPSF3, TOPORS, DOCK8-AS1, SRGAP3, TMEM14C, SLC22A14, ZSCAN30, METTL22, SLC16A7, RALGAPA1, LGALSL, HMGB1, BPIFB6, PLA2G5,
CD86, IL1RAPL1, SH2B1, SUPT16H, TMEM175, VDAC3, A4D251, CCR10, STK38, SLC1A7, CKAP2, ACKR3, PPP1R35, ZSWIM8, DENND6B, GFM2, STK36, ANXA1, TCP11L2, AGTRAP, RANBP6, SLCO5A1, CERKL, PRKCB, RB1CC1,
F8A1, CYP3A4, TIMM10B, ELAC1, CCL7, ELOA3BP, FXYD1, VPS51, PPP1R14B, GRID2IP, TMEM82, MMP17, PALM2AKAP2, RMC1, COL22A1, DNAH14, WDR1, KANK1, UGT2B17, HSPBAP1, CHMP4A, SAP30L, ZNF714, MAPK8IP2, TAF5L,
SPNS3, NFE2L3, GTPBP2, ALG9, RHBDF2, OR8U3, SHISA9, ATRAID, CCL15-CCL14, DCN, RDH16, ENPP4, ZNF777, SSBP2, WDR54, BNIP3, TM9SF3, XK, SETD6, INSIG1, SPPL3, SASS6, HS1BP3, C5orf22, GEMIN5,
HERPUD2, MROH1, TRIM59, NICOL1, ARHGAP44, C1QTNF1, COL5A3, TIPIN, ARC, AFG2B, ESYT2, CCDC13, ADAMTSL3, SMN2, NMS, MACROD2, RPS11, CREBZF, UBE2Z, LL0XNC01-19D8, NBPF3, HDAC2, MBD1, NFATC2, POTEI,
KIF3B, ARSK, NDUFB7, GALNT2, NME3, KLHDC2, TARM1, CRACDL, TDRD5, MIER1, SYT11, GPS2, EZR, TMEM108, ARHGEF25, ERICH3, PPAN-P2RY11, DENND10, RCN1, PM20D2, POGK, CDKN3, PPP1R12A, GPR50, SLFN5,
R3HCC1L, CT45A5, GOLPH3, NAGK, PFKFB3, FSIP2, DHX36, CRYGS, GOLM1, CDH23, RBMX2, DNAJB6, KCNA6, GH2, LMTK3, CD79B, RPL15, JMY, BHMT2, SYNCRIP, LRRC40, GSTA3, PSMD2, FAAP24, CYP8B1,
RPS19BP1, DSE, DBNL, NANOS3, AHCY, RAB39B, TEAD4, GAB3, CABP4, RAB40C, ZBTB7B, ADAMTS10, P4HA1, BBOF1, RPP38, OTUD6B, SERPINH1, WDR5B, ZNF584, PHF14, SLC12A7, ABCC4, FAM86B2, PPME1, CRTC3,
NDUFAF4, PRDM10, BBX, AC026703, GDI1, NAF1, IREB2, TRPM8, HOXC8, ZFAND5, ACIN1, FOXP3, KLHL13, DDX28, SIM2, UBE2C, APOBEC3B, FBXO44, C22orf39, CSTB, PLCB3, VIT, ARMH4, FOXN4, IL20RA,
MOGS, SART3, DPP10, SYAP1, AJM1, ANXA7, ESRP1, ATP6AP2, IQCJ, LRRC10, SLFN11, JAKMIP3, RIMBP2, ALDH1L1, SSX5, GALP, NRIP1, EIF3CL, ARHGEF35, ICA1, NTF4, ARHGEF9, ZFYVE21, TMEM263, WDR19,
LYZL4, ANKRD36BP1, HGD, RPL9, SRC, SPINK8, ZDHHC23, ZNF254, CMPK1, USP36, LUZP1, STUB1, TFRC, PPP2R1B, MTHFR, TCF21, FRMD5, ZNF37A, USP25, TSLIG2, DMPK, MEPE, RHOC, COX7A2, SLC22A1,
THUMPD2, SLC36A3, D6REZ9, FJX1, SLC20A2, ZNF608, SHB, POLRMT, CTF1, CALU, ARHGEF10, CNEP1R1, C9orf72, MAN2C1, ABHD8, GUCY1B1, ADCY4, ERH, KLC4, ZNF596, INA, PARPBP, CENPC, KIFC2, NAA15,
DCTPP1, ZNF214, PSAP, GALNT6, SEC61A2, NSUN5, PABPC5, GUCY2C, C22orf31, TNRC6B, HK1, DYNLT3, CYBB, TRMT5, UBTF, HSPA2, ABCB7, TMED3, NCS1, EPS8L2, A2BGT6, ATP13A1, MAGOH, RRS1, KATNA1,
SCARB1, LAMP2, EIF3M, ZXDA, MTRF1L, BCHE, MYOZ1, SHISAL1, CCZ1B, EVX2, LINC01561, UBE2E1, BKGD, PEPD, TCL1B, PARP10, ATP6V1B2, ATXN3, LRR1, UBE4A, UQCC4, MYG1, SLC25A33, ZNF710, MAP3K20,
POLG, MCTP2, RPL22L1, FAM184B, TMEM215, CHD3, MAB21L4, FAM153A, ACOX3, ZNF479, ABHD15, SGF29, PMS1, LYRM4, USP10, CYP7B1, ARHGAP45, FHL2, EXOC6, RGS18, DNMT1, XPO1, DAP, SGMS2, NMI,
OR2AT4, ABHD14B, LHX6, RAPGEF3, GALK2, BRIX1, SLC44A1, DLL4, SPMIP6, CYP4V2, CNIH2, RELCH, VWA1, KCNH7, PTPN11, SIRPA, FAIM2, ART3, PDLIM7, SCN7A, ERI2, A2M, MTMR4, LETMD1, MSTN,
TMEM170B, CCKBR, KM-PA-2, BIN2, LRRN1, FBXO47, SARDH, CD226, BTN3A2, ACAA1, POU1F1, ZSCAN5B, TXNIP, FDPS, SPDYA, ECSIT, UCN, RNASEH2A, UCMA, KDM4E, SNRPB, CATIP, TMEM65, TAFA2, PRKAB2,
GRM7, E7EPV4, ZNHIT3, SLK, GPR135, IFI44L, CXCL14, SIK1, TRIM35, ALDH3A2, C22orf15, CARM1, ERICH5, ACOX1, PRR25, MAP1LC3B2, NANP, CCAR1, PRTFDC1, SNX13, TRIM71, NEK8, OCSTAMP, PTCHD3, EDNRB,
PTGER3, CASP1, TANC1, CD3G, GNPAT, TIMM29, RAB34, RNF113B, PAK1IP1, STK33, TCP1, AIFM3, BATF3, BMPR2, CHMP2B, MRPL3, PRICKLE2, BORCS7, TMEM107, TDRD1, RBBP9, MICU1, MGP, PRR22, ABRA,
HINT2, UQCR10, LOC100128374, S1PR3, LTB4R, AGPAT2, ITGA7, PCNA, RAP2B, TMEM42, PCDH10, SUV39H1, HEY1, CMTM4, XRCC6, NPS, H2BC12, RANBP3, EMC6, FAM186A, TMEM52B, H2AJ, RAB32, SEC22A, DDIT3,
TMEM192, ADAMTS19, SLC16A14, SMG5, CDK14, AGMAT, NUMB, NPFFR2, MRPS14, ZNF285, RFC5, H1-5, COXFA4, UPF3A, MTFP1, PDPK1, MBD3, TRIR, CHGB, CYP39A1, SAMHD1, DPPA4, SEC61A1, TONSL, TICAM2,
DOK5, ANAPC11, PEBP1, CACHD1, THADA, ATMIN, SLC39A6, RPUSD1, POLR2C, GOLT1B, GSTK1, STAT2, ANKRD13B, NHERF2, ANKRD1, TRIM72, UQCC1, FEM1C, ZNF449, EFCAB3, ST8SIA6, CACNG3, URB1, SLC22A4, RBMS3,
GPR3, GANAB, ZNRF4, PPM1E, NSMCE4A, POTEG, SMDT1, ZBTB5, DNTTIP1, GNB1L, ZNF565, EEIG1, NSMAF, CTDSP1, TLX2, BIRC7, SBNO2, SLC35A2, TMEM201, SELENOH, CHCHD2, P2RY2, RNASEK, GPN2, STOML2,
ARL6IP1, MAP2K7, EYA2, LUZP2, EVA1C, DDX31, ANXA4, FTCD, TAOK1, CORO7-PAM16, OSR2, RBM45, SLC5A10, SLC31A2, TENT4A, DHAS1, GPR146, HEATR9, ASPDH, CEBPB, SLC4A2, OGFOD1, ZNF610, PTTG1, PMP2,
RINL, PRDM4, UBA3, SPAG8, KHDC3L, KIFAP3, COX6C, LRRCC1, ADCK1, G6PD, TARBP1, SEMA4A, DDX41, ZFY, DDX55, RGMB, ANKRD40, EPN1, SLC43A1, LMX1A, RPL29, ZFP36L2, PSTPIP2, SAP130, FSD1L,
SAAL1, ZNF586, BZW2, VHL, GOLM2, DDIAS, POTEB, DMAC2, LRRTM4, ZSWIM1, VPS29, CLEC18C, CD69, RAB14, KPNA1, ZNF18, ANKRD18A, MTCL2, SEC24C, OSTN, TBC1D10A, FEM1A, TRIM66, CADM4, LSM3,
SPATA33, NHLRC2, ZBTB9, MORF4L1, ABI1, MPV17L, TOMM20, DNM1L, ZNF589, STX1A, ACOT13, SPNS2, PPP1R10, SMOC1, EID2, ACOX2, RGS11, ZNF780A, GBA1, CHRDL1, PLIN4, EDNRA, INSIG2, CCDC42, EFCAB8,
GPD1L, CLDN12, ITSN1, LYRM1, NCAPD2, FRAT1, FAM86B1, PSME2, CD59, DIPK2B, ZNF219, CEP57L1, PIMREG, ZP4, FBXO4, CCDC160, ZNF491, TGIF1, C2CD5, OR5T1, FAIM, CYTIP, AURKC, EFNB2, MARK2,
HLA-B, NABP2, FLNA, METTL17, FBXW4, CTSB, SLC25A44, RTP3, ZNF414, SPG7, PCDHB3, GFRAL, ITGAX, CUEDC2, TGFB2, MAMDC2, SMAD6, PEX14, L1CAM, VWA2, FBXO34, PICK1, PARD3, RNF4, CTDSPL2,
JAG1, HLA-DRB5, SVIL, CDC25C, PHLDA1, AMMECR1L, TGIF2LY, MLST8, TASOR, CNTN1, ARHGAP33, RFWD3, RBCK1, MCM4, MGLL, RAB5C, SMAD7, PZP, OSTM1, OXCT1, HP1BP3, ZNF516, SLC1A5, TXLNA, MIOS,
EVI2A, ZNF502, PHKA1, HES1, TMEM205, PTPRM, NDNF, RSU1, ZNF100, CPN1, DUSP15, FSAF1, PRRC2C, WDR81, SAV1, RBBP7, PNPLA6, MED11, TMEM202, SPEM2, QNG1, LRP2, NCAPG, TICAM1, AZIN2,
RAB5A, AP5S1, ZNF532, KRT73, SMOC2, KIF1B, PLEKHA2, TRIM28, GEN1, FAR2, CBX4, MBD5, KLHDC3, ERRFI1, MAFF, PEBP4, ZNF146, TMEM212, ERICH2, BACE1, EIF3J, ARL5B, PLAC8, GGA3, TPPP2,
HBEGF, NHLRC1, SPTLC2, PPP4R3A, H1-10, NRF1, TUBGCP4, COMMD9, RNF217, DUOX2, SLC39A8, SPATA18, GIGYF2, XKRX, POLR3A, TMEM61, SUMO2, EVI5L, EPHX3, ATP5MC1, ANLN, SLC6A8, HDDC2, APIP, RHOBTB1,
GTPBP10, SLC22A2, CDK19, ANTXR1, PPP1R3F, BAK1, HPS4, ANKAR, AGBL3, KANK2, SLC35F6, ZNF230, SF3B6, GIT1, TNPO3, TMEM140, FAXDC2, OGFOD3, ARNT, CCNP, TRPC1, LILRB4, DDIT4L, TNFRSF17, ANAPC4,
ABCC3, PRIM1, PRTN3, CNKSR2, P3H1, PLXND1, MRNIP, IRX6, BNIPL, HEATR3, CUL4B, MTG2, NUDT9, FN3KRP, GPR31, KRAS, NTAQ1, ERCC4, RBM5, FRMD3, LONRF2, BHLHA9, BICC1, MICAL2, RAB28,
RPL36, AGAP10P, EMC3, MTFR2, SNRNP200, HNRNPL, BBC3, COMMD8, ECEL1, LRRC28, CSTF1, SMARCAD1, OXA1L, HEBP2, UBE2H, SERF1A, MDK, OAZ3, MAP4K1, SLC39A11, UTRN, CFAP47, PCBP3, PACSIN2, STK4,
IL32, TFAM, SYN1, CREB5, TRIM3, ISOC2, PTPRA, REEP5, LCA5L, PDSS2, WWOX, FASTKD1, NMUR1, TMEM186, XKR8, ZC3HAV1, MECR, ANKRD28, CUL5, DEPTOR, FIGN, VPS9D1, SESN1, C9JYP6, CYP46A1,
TRIM47, SRGAP1, NAA11, CACNG6, HNRNPA0, ETV2, EIF4E3, NME1-NME2, CCDC171, LINC01588, KRT10, INTS4, RRM1, MKLN1, DVL1, GPC4, RPS6KA1, ZP3, TRIP4, PPP3CA, RECQL, PRRC1, DIABLO, MLLT11, ARMCX4,
LETM2, DDX43, CRMP1, DOLK, TMEM67, IRS1, MUC19, HTR4, DENR, GGACT, POSTN, QTMAN, SEMA4D, NCKAP5L, SYT10, RSPO3, WLS, DMXL2, ITGAL, TUBA3C, BLK, TRAK2, NR1H3, LIPC, RNF207,
CHML, COL6A2, H2AC7, PRAMEF12, RPSA, TRIM69, PNPLA3, TMEM184A, LSG1, PRKAG3, ADAMTS3, REST, ZNF184, PRR23E, GPCPD1, DNAJC14, TRIM42, TMEM203, MPHOSPH8, FFAR4, PPP4R4, RABL3, NIPA2, LYVE1, ANGPTL6,
POLR3H, E2F3, CRACD, MANBA, BSCL2, HARBI1, FBXW11, ORMDL2, GORASP2, ZNF157, FMNL1, KDM7A, CLDN3, CARD11, POLR3C, SORBS2, RANBP3L, AKR1E2, SLC30A1, DHX34, PREB, KATNAL1, ARL1, GPS1, GPX7,
CRIP1, SPSB3, SF3B1, DCLK3, AK1, WNT11, SATB2, MBTD1, HAUS5, CCT6B, ARV1, TBP, IL6ST, HYOU1, YJU2B, ATP2B4, ZNF182, FOXP4, PTMS, FZD2, PLIN5, DHCR24, NXPE1, NXN, DACH1,
HYCC2, C1QTNF2, AREG, KIF5B, KYAT3, BIRC5, C5orf67, RPL35, TBCK, ZNF221, ENTREP3, LRRC4, ARL14EP, HMGA2, FAABTP, KCNK15, PYM1, RPL7A, DNAI4, EEF1A1, 61E3, TMEM120B, PRKD3, SIVA1, KYAT1,
CPE, RBM7, TAPT1, OSR1, MTX3, ASAP3, TMEM41A, UPF3B, ZNF543, PTGS1, ANAPC16, GNRH2, EPS15L1, TLN2, BBS10, PRTG, SPATC1, HMG20B, VIPR2, BICD1, MAK16, SDCBP, RGS22, DRD5, VCPKMT,
PODXL2, TMEM184C, SLC7A7, KIAA1191, H2AZ2, SENP1, BSPH1, SPTAN1, BNIP3L, AP4B1, PPA2, SETBP1, ZNF658, CDH15, ZNF415, ZMYND8, SGPL1, NLRP14, LCE3B, METTL8, MALSU1, MRM3, OTUD4, MOB3B, MRPS25,
XIRP1, RPS6KA5, TRAPPC6A, TMEM132D, MLPH, GLI1, SIRT2, ANO3, H3BPU6, EMC9, MCUB, LGALS3, TIMP2, MYL9, C1orf105, CDC40, NUDT22, TAF1L, MSANTD4, ERGIC3, KCNJ12, QARS, TRAP1, ZBTB21, LINC01558,
TUFT1, RASGEF1C, MYL6, BID, CTRL, HNF1A, SDSL, CDK5RAP3, ZNF749, FBXO9, CCDC73, GREM2, HLTF, KANSL3, MMP3, RSAD1, GDPD5, RNASE6, ADISSP, MT-CYB, ADNP, CIP2A, SKI, SPINK9, ZNF180,
MPZL3, CAVIN4, CLPTM1L, UCHL1, CFAP210, PRG4, DIAPH3, BTG2, TTC9, TBR1, TRUB2, PIM1, ESR1, ACTR3B, JHY, TSR2, ATR, AL354822, CCNYL1, UBE2L6, SERPINE1, ZNF788P, KLF5, NFYC, SOX6,
ABLIM1, TPM3, G5E9X9, FPGS, AFF3, ZNHIT1, IRX3, SERPINI1, CRX, OARD1, LITAF, ZNF34, INO80E, CAPN6, ARF4, TES, BCAS2, EEF2K, KLHL33, SPECC1L, PTPRT, DNMBP, UAP1, OR4C3, HSDL1,
SP7, PER1, DZANK1, SHPK, BCL7C, SCAND3, SLC2A4RG, TRDMT1, PCDH11X, HRG, FOXN3, ERI1, FER, ZCRB1, PEX26, TCF15, IFNLR1, PXK, CLEC10A, CHRNA3, CHP1, SOX9, POFUT2, FBXW7, CNN2,
HOXB3, APOL2, HNRNPDL, PRKCQ, EDDM3B, YWHAB, CFAP299, RNF11, LMNB2, MS4A8, C7orf57, F12, RFX7, DDX60, CPSF7, ABCC11, UBE2D1, TINAG, ZNF345, FRMD4A, HACD1, REM2, UBQLN2, SMU1, NMNAT3,
LDOC1, TMEM229B, ZNF773, ABCG1, MKNK2, ACTG1, IMPDH2, MORC1, PRR14, UTP4, ASNS, PLCE1, PRICKLE4, SPATA45, PRDM6, ZNF429, ZNF71, UBE2E3, CHRND, WDR47, CPEB3, NOXO1, SRPK2, GSKIP, LINGO2,
CASP3, MAP3K13, SMC1A, KCNA10, EEF2KMT, EML3, TLNRD1, ZSCAN25, PKD2, CALHM5, HLA-G, PTN, PLRG1, INMT, ITGA5, ZNF44, PCMTD2, SYNPO2, POLR1D, HMX1, CACTIN, ELK1, RILPL1, SMAD5, FOXM1,
KCTD15, LCP2, AGGF1, SCRN1, DHX9, GLIS2, STON2, GNAL, UBE2J1, PPIL4, PAEP, TMEM97, SLC1A3, ARMC2, PCNX4, SDC3, PIWIL2, TLX3, SLC67A1, DCHS1, HSP90AA1, ACAP3, MTURN, SGTB, METTL13,
DNAAF5, LEFTY1, UTP14A, ARMC7, LSMEM1, IL6, TMEM132B, DAO, PDCD2L, CYP2A7, EVI5, B1H0U8, DAB2, GCNT4, HJURP, OR6Y1, DCUN1D5, MRPS18B, INTS5, ZC3H3, KDM4B, INPP5F, GPATCH8, CCDC102B, CANX,
TCTN3, WDR83, NIPBL, BAX, COQ5, FBXO42, MDGA1, ADGRG5, IL12RB2, BMP2, GJC2, MED31, ERBB4, ANO2, ADCY6, SULT1A2, FAM153B, H2AC20, GPAT3, HDAC7, TRPV2, A1CF, PPM1L, ARHGAP20, EXT2,
TOMM7, MTBP, CACNA1E, IRF2BP1, CXCL5, DECR1, CTHRC1, FCHSD2, RPS27L, APC, LTV1, KCTD3, ST18, DYM, ORC4, KATNBL1, PRDM1, KLHL3, DPF1, MRPS28, Q9UHT3, LDHA, CNKSR3, ASB12, LINC02907,
TGFB1I1, SNAP47, APCDD1, RPAP2, HMMR, RPL31, BRS3, RAN, ISL2, SPOCK3, CCDC17, ZBTB39, LAMA1, SFSWAP, SLC45A4, SMIM11, S100A10, TOR3A, DELE1, CYP4F2, TRMT11, MMP2, COQ8A, PKHD1L1, LSM10,
UBA1, SKP2, SLC5A12, PRRC2B, TRAPPC9, PODN, CHST14, PPP1R12C, KIFBP, RUNDC3B, GLT6D1, KISS1R, RPS6KA3, USP34, NNMT, ZNF485, RTL8B, IL22RA2, EPB41L4A, SNRPA1, SFTPD, SENP2, FBXO40, ADH5, RNASE11,
CHMP2A, GLCE, SSNA1, LGI1, MFSD2A, EFEMP1, ZNF676, PPIL6, IL36B, ZFP62, STXBP4, RPL27, MTF2, SLC16A5, COA7, DLEC1, NDUFAF1, ZEB2, ADAM15, ACSL3, TEKT4, SAMD14, MAF, EMILIN2, BRI3,
CST9, MEOX2, ZP1, RPS6KL1, PDE2A, FGF10, PGRMC1, TGM2, REP15, GRPR, TSR3, LBX2, GPT, PLSCR3, MTARC1, PACS2, PLAU, CACNA1S, HNRNPF, MOB4, TSLIG3B, KIF1A, BIK, HMGCLL1, REXO4,
ATP5MJ, SLC7A8, SRSF1, B3GNT5, PCDHGC4, FAM227B, EHD4, CCDC112, GARIN5B, ARL4D, HAGH, CYP26A1, HEATR4, EDRF1, PABIR2, UPK3B, DENND6A, MEN1, ARL4A, ATP8B1, AMZ2, BCL7B, RBM24, PPP1R27, NUDCD1,
UBE2G1, RPS6KA2, SLITRK3, PRX, GAS6, FAM135B, MND1, MYH10, ZNF223, PTGES2, MIOX, RIPOR2, JUP, SERPINA10, MED23, KCTD16, KBTBD13, MAGEA2, MOK, PRAF2, TST, H2AC8, FCN2, CXCL10, ORC3,
LIMS4, HBD, CACNA2D3, SPC25, SCOC, COL16A1, SMARCA1, PPCS, SHQ1, FHIT, ZBP1, COG3, FOXA3, PHACTR3, MRM2, TEX264, CYP20A1, LRRC47, ZNF597, DOT1L, G6PC1, MT-ND4, NHLH1, CREB3L4, MAP6D1,
BCLAF1, ARRB1, CNRIP1, HTR1F, RMND5A, MYH1, MORN5, CDH18, TEAD1, TRPA1, OLFML2B, MCM9, INCENP, ISG20L2, ZNF556, EIF2S1, WFDC5, JPH1, CPNE1, CRISP3, COX15, LAMA2, IQCB1, LMAN2L, PTER,
IPCEF1, SOFU1, SHOX2, IL27, PRR34, TOB1, GPX4, APP, CLMB, CLIC1, SSBP3, TAB2, APPL2, MRPL21, MEDAG, RWDD3, ADAMTS7, SFTPC, TUBA3E, MED25, MYOD1, SEMA6A, LYLDT1, FOSB, DRG1,
RBP5, H4C13, REDIC1, C12orf57, MTERF2, PDS5A, UBN1, ROCK2, IL10RA, ST13, NOP9, GIPR, PGM2, HLF, GARRE1, STMN4, TANGO6, TMEM190, ZNF276, USP15, TUBGCP3, SECISBP2, KLHL34, KAZALD1, ADPRH,
GAS1, GNB1, DYNC1LI2, KCNC1, PLPPR3, PMF1, ATAD2, CCDC90B, HVCN1, PGM5, PTPN5, FAHD1, NXF5, USF3, NUMBL, ARL6IP4, SPI1, RAB9B, KCNH5, C2orf68, REX1BD, H2BC9, HSDL2-AS1, RETREG3, PLK5,
OBSL1, YBX3, WWTR1, GTF2IRD1, SLC36A2, OLFML2A, STRA6, PIF1, INTS3, TMPO, TMEM181, SUN1, NEIL1, ADCK5, MRPL15, FNDC4, RNF13, PUM3, TEX13B, TERB2, EGFR, CCL14, BHLHE41, KRT24, EEF1AKMT1,
SEC14L5, OPA1, EBF3, GAD2, PAK6, RAB40B, ZNF555, DRC4, ZNF763, CFAP418, DCST1, GOT2, LIMD1, IFIT3, LMAN1L, G5E958, FYB2, RRN3, SSX1, CDKN2D, GTF2F1, NAA38, NRP1, UNC13C, UBASH3A,
CPA4, CRYAB, MMP8, GZMB, TMEM105, CNIH1, KLHL20, GHDC, CLDN6, FGGY, CLIC6, UBAP1, CTTN, NOC2L, ALDH16A1, TMEM169, TCEAL1, UBE2Q2, MRPL20, KCNT1, UBXN10, SF3A3, SLIT2, ITGB4, CAPRIN2,
MDM2, SULT2B1, RTEL1-TNFRSF6B, ZBTB43, FBXO21, DHFR, YK004, ACYP1, CUBN, MRPL24, HFE, SLC26A8, GRXCR2, SPMIP10, ENDOD1, CLMN, SLF2, SLC22A5, HCN1, PHLDB1, ANGPTL1, ZIC1, ELOVL2, MAPKAPK3, DOHH,
SIGLEC9, PTEN, BTG3, LSM4, LIPT2, EPS15, ATL3, BEAN1, USP24, HDAC1, ADH1B, PDGFB, PHB2, PRRG2, LRRC37A2, ZDHHC2, POU3F4, ZNF439, AMY2B, RPL12, AZGP1, IRF2BPL, ASTL, POLK, NPM1,
WDR37, CCDC59, SSX4, MAP1A, FAM43B, ERBIN, GPATCH1, DFFA, DOK7, TRIM37, ST8SIA3, MMAA, AKT1, CFC1, BCL2L13, ITGB1, CCDC141, AKAP13, SYT8, PLAGL2, POU2AF2, LAGE3, MUC1, RNF39, HES2,
GNL3L, BAIAP2, RBP7, ZNF235, TXLNG, PPP1R3G, TNFAIP2, JPT1, PARP1, RAB5IF, STX11, CMBL, E9PPY9, FUOM, ELSPBP1, COL25A1, PLCD3, E7EMW9, GEMIN8, POMGNT2, DOLPP1, NATD1, MYF5, PGAP1, FGL2,
ZNF526, IL1R1, SAMD10, PPARA, PRR29, PTGFR, NPPC, TTC23, NSRP1, ALOXE3, ACACA, USP3, ROS1, POU3F2, FLG, ADPRHL1, DNMT3B, XKR4, POGLUT1, BLOC1S1, PLS3, DUSP12, SLC2A6, MTMR3, HNF4G,
INTS2, HOOK3, MZT2B, ATG9A, HNRNPK, ARL13B, ECI2, SPATA31G1, PRCP, TATDN3, ALMS1, SMTN, KRTAP3-2, SEM1, CBX6, FHL1, C1orf122, QRICH2, PLXNA3, FAM32A, GNL1, GRIA3, NPM2, NHSL2, IQSEC2,
ZNF460, RAET1E, GABRA4, APOM, CHAF1A, CLSTN3, TBC1D16, ZNF160, IL18BP, MAPK1, SIRAL1, ING2, PSEN1, CHAF1B, USP29, SSX3, HMCN1, KRT35, SACK1E, ZNF84, ZHX3, BBS1, COL24A1, RNASE9, SEC11C,
ZBTB41, STBD1, RAD17, KDM8, MAFB, F2RL1, ACTN2, CNPY3, SLC5A6, NR1D2, CHRNA4, CIAO2A, SCGB1C1, RBM18, PHYHIP, RAB5B, AGR3, H2AC12, LMO2, ITGBL1, COQ2, SGSH, GP1BB, ST7, C1QC,
CUL3, DPCD, DSTYK, WFDC3, ANO5, FRAT2, MED24, DLX2, UXT, PICALM, NELFA, BASP1, E9PJI5, PDE7B, VLDLR, RNF14, DOCK2, NKX2-3, TNFRSF11A, SLC17A4, BLOC1S6, CIC, PSMD12, SEMA3G, RAD9A,
UBE2S, TP53I11, ZC4H2, SCARA5, ZNF275, ZNF689, FAM162A, BCAP31, HELZ, NSD2, PRDX4, KIAA1549L, I3L0H9, NKX2-2, PON3, SGCA, PCDH19, CD2BP2, SLC25A16, SYTL4, MMD2, MAP3K5, SLC34A1, YP010, PRELID3B,
MTMR12, ABHD1, GGCX, SCP2D1, IGBP1, NPAT, FSTL5, SRPK1, MPP3, APOL1, ANXA5, PTPN3, H6PD, FCF1, SRI, FIP1L1, MFNG, CALML6, CPEB4, FCRLB, PIPOX, PTS, NOL4L, CDKN2B, NUCB1,
RPA1, EPHA5, ABCD3, CCDC92, ADIRF, DCAF16, MPDU1, MEI1, TCAP, PIP, CDHR5, KRT17, ZNF770, EFTUD2, PHC2, ARPC2, PDCL, PPP1R3A, CSRP2, PMP22, ACTR3, SFXN4, LAMA4, WNK3, KRT19,
GPC5, PITPNM1, SLC1A1, CAPN9, AHNAK, PLAC9, ACP2, RRP8, SNX30, ZNF444, FYRD1, NUP210, CSTPP1, PLK4, TAS1R1, STARD13, MLX, NECAP2, SLFN12, SPEG, L3MBTL3, RPP25, MAT2A, PVALB, TM9SF1,
SRSF2, TRIT1, TFB1M, MRPS16, SCAND1, KIN, DDB2, ZNF385D, VGLL3, SPIRE1, INTS7, CYYR1, UQCRC1, DEFB1, ARHGEF7, VWA5B2, PVRIG, PWWP2A, ARPP21, FUT8, DNAJB4, DLX3, WDR46, LINGO3, ENO1,
RNPEP, PRPF8, TIGAR, TLCD4, DHX8, TXNDC12, IL4I1, MICOS13, EIF5A, TPRKB, NAT2, FZD8, TIGD5, RBM26, LRRC25, LKAAEAR1, ACSM5, MIR9-1HG, CLUH, BAMBI, HPDL, COL3A1, RGS10, TSPY8, VWA8,
CEP131, SEMA6C, NUS1, HCN2, IGDCC3, PHKG2, PSMG2, NUBP2, ZNF511, CDCA2, AP2A2, APRG1, LRP6, P2RX1, UBE2W, EPC1, ABHD17C, ECE1, OR5V1, MATK, MTFR1, HMCN2, NSUN6, SAMD9, CXCR1,
PTPRN2, CHST15, DUS4L, SLC14A2, NSMCE3, CDH22, PCDHB11, H2AP, GARS1, RAD18, LRGUK, AARS2, SCNN1D, DCX, TSLIG1, DOCK1, GARIN3, HTR2A, RAG2, WDR93, PTHLH, MTERF1, EYA3, PHACTR1, PTPRE,
TUBE1, SEZ6, RDX, BAZ1A, CARD6, MAP2K2, HBA2, RPL3, TOGARAM2, MSL3, SRPX2, MRPS2, CRKL, VAV1, WBP2, PAM, GOLGA8A, ZNF581, AADAT, COX5B, PSIP1, ZNF273, CWF19L2, SLU7, PIM3,
ARB2A, FAM120A, RAD52, CHGA, PSMC2, THTPA, PAK1, CCL11, NFXL1, MCF2L2, TYW1, NPR2, MTCH1, APLP2, ATXN1, MLEC, FMNL3, TRIM58, MRPL36, STX6, PI4KB, ZNF197, MYBL1, SUN2, PRDM15,
POPDC1, ACTBL2, ROPN1B, CLPSL2, PYGO2, KLHL30, CDC16, SENP8, PRPF39, CNTN5, EMCN, COQ3, CIPC, LZTS1, TMEM182, VAMP1, FAHD2A, PI16, CHST5, MYL6B, TCF20, RNF43, ACTMAP, DNTTIP2, PABPN1,
GALNTL6, FAM156A, SLC52A1, IPO5, ALPL, NDFIP1, TREML4, PRDM8, PROKR2, SPARC, INO80B, HMGCL, AGBL2, CST3, CTNND2, MAK, SFRP1, IMMP1L, ADGRG3, SLC25A39, U2AF1, GCNT3, NKX6-1, CPA1, BCAR1,
CTR9, RBMS1, REV3L, ASB9, TNFRSF1A, KREMEN2, SREK1IP1, DHX30, MOB1B, STYXL1, B3GALT1, DCAF8, CLSPN, FYTTD1, NSUN7, RETREG1, KIAA1958, SCN8A, GRK5, C8orf33, NANOS2, FANK1, YARS2, GAPT, SNRPA,
URI1, PAIP1, CMAS, ZNF638, FAM133A, DHX33, MRPL45, PCDHB10, ANO9, NCAPG2, WASHC2A, ZFYVE19, MTIF3, LCMT2, ATF6, ADAMTS5, ADAMTS18, LGALS8, TRAF7, TAAR5, YRDC, SAE1, PRSS48, KCTD21, SPINK1,
KRT74, CA13, UBXN11, USF2, MOAP1, TNFRSF13B, MTTP, HAUS8, LINC01620, SHISA4, ZBTB25, GIMAP6, MAN2A1, PLA2R1, MSRB2, LIPE, OTOF, ZNF256, A8MUH5, TMF1, C8orf34, PCSK1N, SOST, ATF3, LRRC27,
TTC38, TBL3, SEMA4C, DBI, MSN, MLXIPL, MIIP, GUF1, ACTA2, INHBA, KIT, PCDHB1, CABYR, SH3GL2, CLSTN2, PLAGL1, BYSL, MCM5, SPANXB1, ACADS, OR14K1, BPGM, KCTD1, CIDEC, NPSR1,
GATA1, Q6ZUH9, DOCK6, CREG1, TRIM49, RAB9A, HEPACAM, H4C1, BRD1, ABCB8, ACAD10, TMEM147, NLRP1, COL6A5, NUP205, FBXW8, QDPR, GDAP1, VCPIP1, TRIM11, RHOQ, C16orf54, C14orf39, NECTIN1, PWP1,
ZRANB1, NT5C2, MID1IP1, NSA2, BRCC3, TBCA, SNX22, FFAR2, CCDC174, WDR73, EIF2B2, TEX36, PNPLA8, H1-4, EVA1B, TJP3, MIR1915HG, SF3B5, AKT1S1, TAS2R19, CCNT1, CAB39L, SERPINF1, CDH4, MR1,
TARBP2, PTGS2, SH3BGRL2, RAVER2, IPO9, NFIL3, CSTF2, SCMH1, TRIM60, JPH2, RTTN, COMTD1, KIF22, ANO1, POC5, CPT1A, TTC39A, TMX1, NDUFAB1, RFC3, HEXB, INHA, ZBED11, ATM, CDC42EP5,
GPR180, ITPRID2, PXT1, H2AC6, AGO4, HACL1, FRS3, RHOJ, NDUFB1, APOBR, NPDC1, EIF3L, GATD3, ABCG4, KAT6A, HNRNPH3, ZNF33A, WDPCP, CD47, MRPS24, NYNRIN, RABEP1, USP17L13, PSMB2, OPA3,
FIRRM, MAP2K6, OR10R2, PPP1R16A, BRWD3, DKKL1, HEYL, DNAJC5, ZEB1, IL17RA, PTPN2, MAP1LC3C, ADRB2, HIP1R, SH2D5, IDS, ITPA, RNF7, FBXO5, RBAK, BANF1, MINK1, TSC22D1, NPHP3, CSRNP2,
WDR83OS, OTOP1, STRN, SLC35A3, ATXN10, FANCE, LMBR1L, CLCF1, AKAP8, GATAD2B, KCNA7, DDAH1, CMPK2, COL4A1, CRTC1, RBMS2, USP12, C1orf115, SIGLEC5, TNFRSF12A, DERL2, FAM186B, FERD3L, FGFBP3, ASCC1,
AAAS, SLC25A11, GOLGA5, GRK7, KCNE4, PNPLA1, RBPJ, MATR3, NXPH4, RGS1, KLF10, CHIC2, ZBTB42, SALL1, WIF1, AHNAK2, PHLDB3, ESYT3, DGKE, PTRH1, KIAA0586, DMP1, ZNF580, XPO5, COLQ,
UFC1, NFKBID, CCDC68, SYNE3, ZNF140, ZNF598, TTC24, ZSWIM7, UQCC3, PCYOX1L, RAB13, DENND5B, CCDC150, RHOG, NOC3L, SMG6, CYCS, HDAC11, S100B, MTO1, UNC119, EDA2R, SH3BGR, PCDHB15, GNPTAB,
IL17D, FNDC3B, PDE6D, RABIF, SNAI2, MIMS2, TRMT61B, DLX1, MRPL10, ATPSCKMT, PNMA8A, EIF3K, USP30, ITPR2, FAM8A1, TWF2, NDUFA1, BEX2, SYNM, WDFY3, HARS1, TTC4, USHBP1, ENHO, COL11A2,
PRKAR1A, LOXHD1, ST7L, PTPMT1, YJU2, DAB2IP, CENPH, TSPYL4, LACTB2, PDE12, DCBLD2, MEF2D, DNAAF1, RTP2, HMGN5, MEP1A, NEU4, CARD10, IKBKE, LDHAL6A, PDCD1, SMG9, SEC23IP, CHI3L1, NOTCH2,
MMUT, CNPY2, KAT2B, RHOT2, TMEM260, ATP13A5, DDX53, FAM110B, ABCA8, UBOX5, PRSS37, C1QTNF7, RHEB, MYO6, PANX1, IGFBP2, IFNGR2, PEG10, TAF9, MIMS1, WDR44, ENTPD4, IFRD2, SIGLEC1, TTBK2,
FKBP14, GIMAP8, MXD1, SLC24A3, GUCA2A, SLC10A6, SH3RF1, CEP104, OR6B1, RBM4B, OR10S1, PON2, SDF2, REEP1, FARP1, OTUD1, IRF2BP2, TGM3, CACNA1H, MPHOSPH6, INTS8, GID4, MED27, TAF12, IDO1,
DNASE2B, UGDH, NCBP2, NUDT14, GFAP, ANKRD17, MYT1, MIS18BP1, LRRC9, SMAP2, COPS2, TEX30, BCL2L10, C6orf62, ZHX2, MRPS31, PPP1R1B, ZNF347, BTF3, OSBPL5, PPP1R36, ZNF831, CFI, CNPY1, SNRNP70,
TBC1D15, FLOT2, PSD3, KCNJ13, DYNC2I1, EDC4, CCDC116, EXO5, F5, GALNT3, COL4A5, CFAP90, NAPEPLD, NHP2, MAGI2, CECR2, SEC61G, WDR70, EIF3F, DLST, EGLN1, FOXRED1, BTNL8, NUP133, DPP7,
PFDN4, RGS19, GCOM1, DKFZP667F0711, AP2B1, TAC3, TNRC6A, SDK1, NACA, TSSK3, C16orf96, MFAP3L, B3GNT4, FLYWCH2, TUBA1A, GTF2H1, PKMYT1, ACOT12, GRM6, FDXR, RORA, BACH1, CHST12, LINC03122, CDHR3,
AP1AR, SRXN1, CFAP36, UNC13B, LTBP3, CALY, GOLGB1, NPEPPS, LAD1, TDRP, TMEM129, CEP19, CCNJ, SLC24A4, SH3YL1, ARID1A, JARID2, FRK, FEZ2, CHRNA7, TXNL4A, ATXN7L2, TRDN, EYS, GNA15,
VPS26B, WFIKKN2, EIF1AY, NLK, CHIT1, RASSF5, CCL1, WDR12, ZC2HC1A, ZNF708, UGT3A1, UBB, ACOT2, HMGN3, TBC1D3F, PCNP, YG018, TMEM150B, INKA2, AP5Z1, ZSCAN29, CDC34, TK1, PHLPP1, FAM218A,
TMEM176B, LRRC3B, TRAPPC6B, CDK7, MAP4K3, UBR5, NSG1, ZFP2, AP1S2, LPL, TPPP3, ERCC2, C1orf74, SKIL, PTPRD, RAX2, MYH14, FBXL7, FGF13, IL17RE, ECHDC2, FANCD2, BLZF1, RFESD, MAP4,
SLC4A1AP, LRRIQ3, HIVEP1, USP53, NR1H4, H1-1, USB1, SLC46A2, SLC7A10, TXNRD2, MMS19, CLUL1, IL2, DUSP18, NHERF4, SLC6A15, CDC42SE1, CALHM3, KXD1, Q6ZRL6, CORO1B, DNASE1L1, CFAP144, CCDC66, PPP2R5C,
CHP2, RAD51, DNAJC21, EML1, TBC1D20, ZBTB3, NADK, NBEA, KATNAL2, IL12B, POPDC3, ZNF395, ITFG1, PHTF1, PPIL3, MAN2B1, NRG4, NOTCH3, NLGN3, OGFOD2, SOX7, ITGAM, RPA4, C2orf42, DIS3,
MPZL2, MAP3K12, SCN10A, MMRN1, SNAI3, UQCR11, AUNIP, TTK, DYNLL2, MSMO1, JUN, DNAAF11, PITPNM2, CD5, NAB1, FAM47A, NDUFB8, TMEM92, ATCAY, RGS7, CUEDC1, LRRC37A, FRMD8, ACMSD, SH3GLB1,
ZSCAN5A, GPD1, ATG14, SIGLECL1, F2, MYH9, RECQL5, TMEM171, GNG12, SLC25A6, TMPRSS11A, ID2, GNG2, TIAM1, NKAPL, NCBP3, TXNRD3, HTR1E, OSBPL2, UFM1, IFT22, COPS7B, NAA16, DHRS7C, SNX1,
RPS18, FAM76A, CLPB, CIART, TMEM132C, SMUG1, ATP5MC2, RUFY2, ITGA8, HTR1D, ALS2CL, TBCEL, GOLPH3L, DDX49, TBC1D24, SAA1, ST6GALNAC6, HPRT1, NMNAT2, MTCL1, MYBPH, TNS4, ARIH2, ZNF623, RFPL4A,
NTRK1, NKX3-2, NPM3, THAP9, PRKN, SRRM4, NPIPA3, MYH3, NACC1, ATP2A3, MRPL2, ERP29, ZRSR2P1, BFSP1, CCDC12, GIT2, PPIH, LGR6, PHETA2, MRPL35, ARMH1, CD22, NDC1, PARP2, ZMIZ1,
YTHDF1, RPSA2, SLPI, ELK3, HRAS, COG4, GSS, ATIC, CPD, COL6A3, SPTBN4, ARF5, FAM24B, TFG, PCDHB7, ATP8B2, ME1, PROSER2, TTC28, TMEM63B, ZNF367, RAB4BP, INPP5D, PDE4B, MLC1
